Gene set: Thyroglossal Cyst
Species: Homo sapiens
Database: Harmonizome dataset DisGeNET Gene-Disease Associations
Description: An abnormality of the thyroid gland owing to the presence of a fibrous cyst resulting from the persistence of the thyroglossal duct. (Human Phenotype Ontology, HP_0010518)
Link: https://www.disgenet.org/browser/0/1/0/C0040124
Set type: disease
Association: gene-disease associations curated from genetic association studies
Measurement: genetic association by data aggregation from genome-wide association and other genetic association studies

Genes (7):
CHPT1 ATRX SMUG1 DHDDS CDKN2A TEF NT5E
